MANBA
Homo sapiens, Harmonizome dataset Pathway Commons Protein-Protein Interactions

mannosidase, beta A, lysosomal. This gene encodes a member of the glycosyl hydrolase 2 family. The encoded protein localizes to the lysosome where it is the final exoglycosidase in the pathway for N-linked glycoprotein oligosaccharide catabolism. Mutations in this gene are associated with beta-mannosidosis, a lysosomal storage disease that has a wide spectrum of neurological involvement. [provided by RefSeq, Jul 2008] (NCBI Entrez Gene Database, 4126)

Link: http://www.ncbi.nlm.nih.gov/gene/4126
Set type: interacting protein
Association: protein-protein associations from low-throughput or high-throughput protein-protein interaction data
Measurement: association by data aggregation

Genes (2):
HNF4A FBXO6
